# stau1

Organism: Homo sapiens
Source: Harmonizome dataset GeneRIF Biological Term Annotations
Set type: biological term
Association: gene-biological term associations from literature-supported statements describing functions of genes
Measurement: association by literature curation

staufen double-stranded RNA binding protein 1. Staufen is a member of the family of double-stranded RNA (dsRNA)-binding proteins involved in the transport and/or localization of mRNAs to different subcellular compartments and/or organelles. These proteins are characterized by the presence of multiple dsRNA-binding domains which are required to bind RNAs having double-stranded secondary structures. The human homologue of staufen encoded by STAU, in addition contains a microtubule- binding domain similar to that of microtubule-associated protein 1B, and binds tubulin. The STAU gene product has been shown to be present in the cytoplasm in association with the rough endoplasmic reticulum (RER), implicating this protein in the transport of mRNA via the microtubule network to the RER, the site of translation. Five transcript variants resulting from alternative splicing of STAU gene and encoding three isoforms have been described. Three of these variants encode the same isoform, however, differ in their 5'UTR. [provided by RefSeq, Jul 2008] (NCBI Entrez Gene Database, 6780)

Genes (9):
TAX1BP3 NCBP1 STAU1 STAU2 FMR1 UPF1 UPF2 DTX1 TARDBP
